GO term: type IV pilus-dependent motility
Species: Escherichia coli K-12
Database: Gene Ontology annotations
Description: Any process involved in the controlled movement of a bacterial cell which is dependent on the presence of type IV pili. Includes social gliding motility and twitching motility.
Identifier: GO:0043107
Synonyms: TFP-dependent motility; TFP-dependent movement; type 4 pilus-dependent motility; type four pilus-dependent motility
Parent terms: is a cell motility
Aspect: biological process
Evidence codes: IBA biological aspect of ancestor

Genes annotated directly (2):
- eutJ (putative ethanolamine utilization chaperonin EutJ): involved in, IBA
- ppdD (prepilin-type N-terminal cleavage/methylation domain-containing protein PpdD): involved in, IBA
